Organism: Homo sapiens
Source: miEAA, miRWalk GO mature

microRNAs (6):
hsa-miR-181a-5p hsa-miR-26a-5p hsa-miR-1-3p hsa-miR-148b-3p hsa-miR-335-5p hsa-miR-877-5p

microRNA set: GO0030240 skeletal muscle thin filament assembly
